Organism: Homo sapiens
Source: Harmonizome dataset GO Biological Process Annotations 2025
Set type: biological process
Association: gene-biological process associations from curated gene annotations
Measurement: association by literature curation

Genes (36):
DISP2, HIPK1, PKD2L1, PTCHD1, HES5, ULK3, CC2D2A, IHH, GLI3, IFT27, ARL13B, STIL, SMOX, DYRK2, TMEM231, TTBK2, DISP3, PTCH1, DHH, IFT56, SHH, TCTN2, GPC2, HIPK2, SEPTIN2,
IFT25, EVC2, STK36, MAP3K10, GLI2, GLI1, TMEM17, KIAA0586, TCTN3, DISP1, B9D1

Set: smoothened signaling pathway
A series of molecular signals generated as a consequence of activation of the transmembrane protein Smoothened. (Gene Ontology, GO_0007224)
Link: http://amigo.geneontology.org/amigo/term/GO:0007224
